Gene list: DCSTAMP
Species: Homo sapiens
Database: Harmonizome dataset Pathway Commons Protein-Protein Interactions
Description: dendrocyte expressed seven transmembrane protein. This gene encodes a seven-pass transmembrane protein that is primarily expressed in dendritic cells. The encoded protein is involved in a range of immunological functions carried out by dendritic cells. This protein plays a role in osteoclastogenesis and myeloid differentiation. Alternate splicing results in multiple transcript variants. [provided by RefSeq, Mar 2012] (NCBI Entrez Gene Database, 81501)
Link: http://www.ncbi.nlm.nih.gov/gene/81501
Set type: interacting protein
Association: protein-protein associations from low-throughput or high-throughput protein-protein interaction data
Measurement: association by data aggregation

Genes (2):
- CREB3 (cAMP responsive element binding protein 3)
- OS9 (OS9 endoplasmic reticulum lectin)
